Organism: Homo sapiens
Source: Probes & Drugs

Targets (11):
- TGFBR1 (transforming growth factor beta receptor 1): inhibitor; biochemical pActivity 6.74
- LCK (LCK proto-oncogene, Src family tyrosine kinase): inhibitor
- ACVR1 (activin A receptor type 1): inhibitor; biochemical pActivity 8.71
- ACVR2B (activin A receptor type 2B): inhibitor; biochemical pActivity 5.87
- ACVR1B (activin A receptor type 1B): inhibitor; biochemical pActivity 7.03
- ACVRL1 (activin A receptor like type 1): inhibitor
- RIPK2 (receptor interacting serine/threonine kinase 2): inhibitor; biochemical pActivity 7.31
- BMPR1A (bone morphogenetic protein receptor type 1A): inhibitor; biochemical pActivity 7.37
- BMPR1B (bone morphogenetic protein receptor type 1B): inhibitor; biochemical pActivity 7.19
- MAP3K20 (mitogen-activated protein kinase kinase kinase 20): inhibitor; biochemical pActivity 5.62
- GRK2 (G protein-coupled receptor kinase 2): inhibitor; biochemical pActivity 5.96

Compound: K05908
